GO term: fumarate transport
Species: Arabidopsis thaliana
Database: Gene Ontology annotations
Description: The directed movement of fumarate into, out of or within a cell, or between cells, by means of some agent such as a transporter or pore.
Identifier: GO:0015741
Parent terms: is a C4-dicarboxylate transport
Aspect: biological process
Evidence codes: IBA biological aspect of ancestor; IEA electronic annotation

Genes annotated directly (2):
- AT1G68600 (aluminum activated malate transporter family protein): involved in, IEA
- mSFC1 (Mitochondrial substrate carrier family protein): involved in, IBA
